Structure: M.vrpaappp
Species: Caenorhabditis elegans
Database: Alliance of Genome Resources curated wild-type expression
Description: Uterine muscle 2, of lineage M.vrpaappp.
Identifier: WBbt:0004856
Parent terms: is a um2

Genes expressed here (1):
- unc-53 (Adapter protein unc-53;Calponin-homology (CH) domain-containing protein): (Nematoda Life Stage, in situ reporter) PMID:12091307
